Gene set: ppil1
Organism: Homo sapiens
Source: Harmonizome dataset GeneRIF Biological Term Annotations
Set type: biological term
Association: gene-biological term associations from literature-supported statements describing functions of genes
Measurement: association by literature curation
peptidylprolyl isomerase (cyclophilin)-like 1. This gene is a member of the cyclophilin family of peptidylprolyl isomerases (PPIases). The cyclophilins are a highly conserved, ubiquitous family, members of which play an important role in protein folding, immunosuppression by cyclosporin A, and infection of HIV-1 virions. Based on similarity to other PPIases, this protein could accelerate the folding of proteins and might catalyze the cis-trans isomerization of proline imidic peptide bonds in oligopeptides. [provided by RefSeq, Jul 2008] (NCBI Entrez Gene Database, 51645)

Genes (3):
- TRIB1 (tribbles pseudokinase 1)
- SNW1 (SNW domain containing 1)
- PPIL1 (peptidylprolyl isomerase like 1)
